Organism: Mus musculus
Source: miEAA, GO Annotations mature

microRNAs (2):
- mmu-miR-143-3p
- mmu-miR-145a-5p

microRNA set: aorta smooth muscle tissue morphogenesis (GO:0060414)
